TNFRSF12A
Homo sapiens, miEAA, miRTarBase mature

microRNAs (8):
- hsa-miR-19b-3p
- hsa-miR-19a-3p
- hsa-miR-92a-1-5p
- hsa-miR-484
- hsa-miR-203a-5p
- hsa-miR-16-5p
- hsa-miR-6780b-3p
- hsa-miR-124-3p
